ovarian serous cystadenocarcinoma (part 4 of 4)
Rattus norvegicus, Rat Genome Database disease ontology annotations

An ovary serous adenocarcinoma that has material basis in glandular epithelium, in which cystic accumulations of retained secretions are formed.

Identifier: DOID:5746
Parent terms: is a ovarian cystadenocarcinoma; is a ovary serous adenocarcinoma; is a Serous Cystadenoma
Evidence codes: ISO sequence orthology

Genes annotated directly: ISO from ClinVar, continued:
Txndc12, Otud3, Kit, 4921524L21Rikl2, Pdcd2, Wdr75, Mcoln2, Adam9, Tuft1, Mboat7, Nts, Rgl3, Cenpq, Abca8, Kif22, Cdk11b, Lrguk, Slit2, Zfp251, Aplp2, Scnn1a, Dhdh, Slco2a1, Slc25a43, Rab3a,
Dmrta1, Rock2, Kansl2, Mctp1, Oxsr1, Oxtr, Col22a1, Rusc1, Ip6k3, Ppp6r3, Ebf3, Bag2, Cables1, Il22ra2, Dpf3, Tox4, Rps13, Cep350, Dmpk, Kif3b, Polr3h, Zdhhc11, Prpf18, Nlgn2, Bst2,
Thumpd3, Pds5b, Atp6ap2, Chmp4c, Prep, Il4r, Pum2, Wdr45b, Dnttip2, Tra2b, Aqr, Spag7, Baz1a, Krt72, Mrps5, Yipf1, Fam124a, Vps26a, Ift38, Got1, Rps4x, Lclat1, Slc25a15, Copb1, Hopx,
Spns1, Vstm2b, Meaf6, Zfpm2, Nmnat3, Aldh3b2, Lpgat1, Dlgap2, Yae1, Epg5, Rnf24, Lsm2, Tprg1l, Gng5, Agpat4, Tmem63a, Vdac2, Pttg1ip, Ubr3, Ddx24, Slc35a2, Arhgap12, Tubb2b, Akap6, Prdx6,
Prmt7, Snx8, Pi15, Samsn1, Smn1, Spag5, Ly6g5c, Smox, Mrps7, Msh3, Fam221a, Usp7, Cd46, Tnfaip8, Pemt, Hnrnpl, Atpsckmt, Khdrbs2, Rtn4ip1, Ankrd27, Sumo1, Gps2, Zmiz1, Foxj3, Cstb,
Lsm4, Mapre2, Lemd2, Or13a1, Ighmbp2, Ribc1, Tex11, Eme2, Ccnjl, Atp5pb, Zfp362, Slc26a9, A1cf, Ubac1, Slc6a3, Ntn4, Ccdc40, Mgme1, Tomm20l, Pgm2l1, Ccdc14, Dph1, Ptprf, Pfkl, Rab3ip,
Set, Acer2, Cpne9, Bcat1, Myo19, Galk1, Rbmx, Eml3, Paxx, Arpc3, Scaf1, Ppp1r14d, Ephx3, Il17ra, Ubash3b, Mcoln1, Gng12, Rapgef6, Slc1a4, Itgad, Dph7, Il12rb2, Art5, Gjc1, Csmd2,
Prdx2, Kif1b, Stat6, Dab2ip, Gnal, Scrib, Tbc1d24, Aoah, Atg4a, Suv39h1, Snrnp48, Adgrf5, Brpf1, Prr13, Lect2, Emd, Zbtb32, Fip1l1, Stn1, Ccnb1, Ifih1, Otub1, Rad17, Alpp, Cnfn,
Spag9, Pdgfc, Xab2, Zfp821, Pglyrp1, Pgs1, Oca2, Eps8l1, Slc7a5, Dgki, Myo1c, Pllp, Tshz1, Cd3g, Usp40, Map3k20, Wdtc1, Ube4a, Ager, Ppp1r37, Napepld, Atp6v0a4, Tafa2, Cd320, Bak1,
Phtf2, Emc1, Apln, Mfap5, Psat1, Amigo2, Numa1, Ech1, Col17a1, Ssbp1, Inka2, Foxn3, Camta1, Lrit3, Flvcr2, Thumpd2, Eif6, B3glct, Cfap65, Cnppd1, Orc5, Nfat5, Aldh3a2, Sik1, Yipf4,
Vangl2, Sdr39u1, Upf3a, Nat1, Plekhm3, Trappc14, Uqcr11, Trafd1, Ctsc, Gpc5, Ano8, Gpr20, Emc8, Obscn, Pld4, Mtpap, C2h4orf33, Obsl1, Eif3k, Trim17, Slc25a1, Ciao1, Pum1, Prune1, Lgsn,
Pbld1, Psme1, Ppm1d, Paics, Nfyc, Nup133, Tet3, C11h22orf39, Epb41l5, Gpc1, Tbc1d23, Zbtb7b, Atox1, Chrna6, Pnkd, Lrrc20, Krt23, Tigit, Ppl, Ociad2, Tmcc1, Mrpl20, Pomt2, Ccdc22, Tecpr1,
Hgd, Psmd7, Cnih2, Spink5, Sfswap, Agpat2, Ppie, Wdr20, Ptp4a3, Mme, Papolg, Sik2, Ash1l, Gfm1, Atxn7l1, Ilf2, Gmps, Mybphl, Tomm40, Ddx46, Hps4, Tnfrsf1a, Gdnf, Tspan18, Rpl10,
Snx29, Fbln2, Fcar, Patl1, Sema3e, Selenov, Lrp1, Dyrk4, Ppil3, Zfp771, Arx, Cox5b, Msl3, Tpcn1, Hmga2, U2surp, Baiap3, Drg2, Tril, Idh3a, Slc26a4, Fam20a, Garre1, Btbd9, Nhp2,
Wipi2, Trpv6, Smyd2, Cped1, Esrp2, Mad2l1, Cyp4f6, Myo10, Mzt2, Brd3os, Smurf2, Atp11c, Prickle3, Zcchc24, Aktip, Herpud1, Siglec1, Klf16, Tmpo, Rabgap1l, Pak1ip1, Ca2, Krabd3, Fcmr, Map1b,
Notum, Kctd10, Trmt10b, Kdm5b, Snapc1, Tmem184a, Tsen34, Dhx8, Cd68, Lrrc43, Itga7, Abca12, Sobp, Tonsl, Srsf6, Actr6, Igsf9b, Cltrn, Noc3l, Cacng6, Dlgap4, Surf6, Dusp10, Med8, Kcnh6,
Gfpt1, Gbp2, Wdr6, Efcab14, Adam19, Nfkbib, Phlpp1, Cnn2, Trim66, Dkc1, Abt1, Clec10a, Tmem50b, Ice1, Dcc, Ap1b1, C13h1orf21, Map1s, Bpnt2, Map3k14, Carmil2, Abca4, Pmfbp1, Oas2, Pmepa1,
Nicol1, Atpaf1, Atf6, Raver2, Cntn2, Enpp5, Ulk1, Nxph4, Smg1, Foxn1, Prcp, Unk, Ankrd13a, Dancr, Drc7, Slc22a3, Efhd2, Ddb2, Ggt7, Lima1, Vps25, Taf15, Psmd10, Fam120b, Wdr87,
Aida, Ulk3, Psma5, Parva, Elp3, Axl, Tm7sf2, Gsdmd, Dhx33, Cdh13, Plaa, Samd9l, Gorab, Stk35, Snrpg, Snx33, Mrpl33, Rab40c, Spaar, C1h6orf118, Mzt1, Pdpn, Best1, Nhsl1, Rbm34,
Cebpz, Slc22a1, Cxxc1, Mapda, Rplp2, Npm1, Mvb12b, Sf3a3, Zbtb21, Ptpn9, Sumo2, Ttll5, Igf2bp2, Ahdc1, Axin2, Neurl4, Ddx47, Spmip8, Tmem130, Tmem273, Uqcrq, Fubp3, Dnai4, Il11, Tmem235,
Hpn, Fsip1, Dag1, Tmem59l, Syngr4, Cyba, Dpysl2, U2af1l4, Gca, St18, Ak3, Tubd1, Hnrnpd, Ecpas, Kitlg, Retsat, Tex30, Creb5, Lyar, Tm9sf3, Cfap410, Marveld1, Tmem45b, Soat1, Acsl6,
Arl8a, Saxo6, Dok3, Nhsl2, Gpr137c, Anxa9, Leprotl1, Tnr, Cdc42, P4hb, Nvl, Cdkl3, Baiap2l1, Ggcx, Moap1, Sh3yl1, Ythdc2, Txndc17, Rbfox2, Afap1l2, Ybey, Wdr27, Pisd, Casp1, Bicdl1,
Tmem106a, Popdc3, Bcl2l12, Dpp7, Pcnt, Kbtbd2, Slc34a3, Cacna2d3, Tbkbp1, Hspa8, Wasf3, Mmp7, Crhbp, Qtrt2, Lmo7, Zfp282, Mrps2, Cln6, C8h11orf65, Psmb5, Mrps15, Ccdc43, Taok3, Prex1, Usf1,
Rassf7, Kel, Pnldc1, Pipox, Aup1, Hipk1, Syngr2, Mysm1, Ilkap, Tmem182, Itpr3, Adm, Cavin1, Angpt4, Arrb1, Parp1, Ankrd52, Gpx3, Cmss1, Ttc16, Dctd, Msi1, Ropn1l, Klhl28, Adcy5,
Cpm, Kctd5, Hdac6, Itpr2, Gpr180, Fermt2, Smarcc1, Capn8, Tmem214, Gpat3, Suclg2, Sap30, Hspd1, Nom1, Cd276, Prss8, Cfap70, H2az2, C8h3orf18, Zfp512, Hps3, Nr1d2, Macrod1, Rtp4, Vps13a,
Arhgdib, Crtac1, Rpl38, Ntn1, Lims1, Oxa1l, Icam1, Cnnm1, Hs3st1, Bcl9, Agpat3, Vamp3, Pbxip1, Ccdc120, Pla2g7, Ap4e1, Fcgbp, Kiaa0232, Tssc4, Mtmr6, Trim38, Slc26a5, Enpp1, Rnf144b, C5,
Gpc4, Ube2r2, Phf12, Qpct, Trank1, Fbxo10, Senp6, Apol9a, Zswim5, Ovol2, Knop1, Stoml1, Osbpl3, Agap2, Slco3a1, Hip1, Rrp1b, Pigb, Adcy4, Lta4h, Zfp629, Vmac, Slc47a1, B4galt5, Ackr3,
Coa8, Mrpl21, Syt8, Elf2, Dnaja3, Ubald2, Pla2g4f, Zfr, Pla2g15, Vps33b, Znrd2, Krt79, Fancl, Trabd2b, Itgal, Dync1i2, Aadat, Ing4, Dok7, Trim58, Dhx40, Nipal2, Elf4, Tmem69, Accs,
Rem2, Slc7a7, Phlda1, Ace2, Camk2d, Plrg1, Cct4, Fut1, Atp1a1, Arhgef1, Zfp470, Csnk2a1, Gpat4, Ddx55, Adss2, Fryl, Clptm1, Entpd4, Mtm1, Slc27a6, Syncrip, Usp24, Guk1, Top3a, Dhx37,
Strbp, Zfp266, Dohh, Mrpl47, Kmt2c, Nek2, St14, Vsig10, Rad54l, Cdc5l, Crp, Ahcy, Klhl5, Sgpl1, Dlg1, Iqcc, Nhsl3, Steep1, Noto, C11h3orf38, Epha1, Zmynd8, Bsg, Med16, Scml4,
Cdhr5, Mrps21, Lrrn4, Dusp19, Ptbp1, Rhbdd1, Sigmar1, Hmox1, Prox1, Cmpk1, Pde4d, Lrrc55, Guf1, Pde8a, Asxl2, Cbx4, Vegfa, Sncb, Klhl41, Glb1l2, Smad5, Mreg, Sox9, Nr4a1, Pld1,
Aldh1a1, Elovl7, Paxbp1, Fcnb, Rbm28, Apoo, Smarca1, Npw, Zcchc8, Arhgef7, Slc49a4, Ahsa1, Aig1, C19h19orf67, Igsf1, Aagab, Il6st, Rundc1, Rnf181, Efhc1, Prkcsh, Siah1, Sh2b3, Gtf2h1, Rnf2,
Clta, Gmfg, Osgin2, C2, Ddx4, Arhgef38, Adck5, Idua, Tsc1, Eml5, Cdc27, Slc61a1, Fnbp1, Arhgef10l, Tktl1, Il6r, Il15, Secisbp2l, Eif4b, Atrnl1, Efr3b, Msx2, Wdr43, Golga4, Sppl2a,
Tns1, Mark1, Igsf21, Ptgfr, Tefm, Lurap1l, Aven, Thbs4, Pde6b, Trmt5, Gapvd1, Rnf168, Eif3m, Cyp4f1, Mab21l4, Ggn, Rasip1, Pdhx, R3hcc1, Ephx2, Tppp, Tanc1, Fbxo44, Ttc23, Podxl,
Dnajc14, Stc1, Lmln, Ccl26, Pak2, Cfap73, Ppm1n, Flywch2, Nr3c1, Dip2b, Rad18, Nsl1, Arhgap36, Sipa1, Fam53a, Ifi27l2a, Kdsr, Cul2, Ephx1, Pias1, Tasp1, Gbp7, Aqp6, Dnaja1, Ndor1,
Phf1, Cdca7, Gins1, Smarca4, Anxa5, Fam110b, Zfyve16, Zpr1, Bcas3, Hoxb2, Ppp1r1c, Plk5, S100a13, Smu1, Vdr, Cdc50a, Cdcp1, Sgcb, Hgfac, Rhot1, Ranbp1, Dcun1d3, Mtx2, Senp5, Mbd2,
Pacrgl, Ccdc69, Nr2c2ap, Cpeb3, Atrn, Nos2, Capza1, Ica1, Garin1b, Spred2, Acadl, Zfp523, Dhtkd1, Plvap, Pola1, Crim1, Cln5, Med10, Adamts1, Tgfa, Nrxn3, Rccd1, Scyl1, Mtmr14, Uvrag,
Mprip, Ino80c, Arhgef25, C2h4orf46, Paep, Fbxw5, Kcnc3, Draxin, Auts2, Arhgap18, Fam8a1, Myoz3, E2f4, Itpk1, Gpr55, Mgat4a, Nova1, Ninl, Cdc20b, Ubxn7, Tmem41b, Srsf7, Myo1a, Slc26a6, Lyrm2,
Eif2s2, Pate4b, St3gal6, Myrf, Kansl1, Plcd3, Arsb, Mospd3, Npy4r, Arf1, Uggt2, Ergic1, Hs6st3, Chpf2, Crtc1, Pank1, Susd3, Trmt10a, Acss2, Inpp5f, Dgkh, Cdk17, Hdac1, Prxl2c, Chchd6,
Ints10, Fbxl5, Astn2, Dtx2, Gpr88, Bid, L3mbtl1, Anapc15, Zdhhc7, Nudt1, Gfi1, Slc71a2, Dtwd2, Prxl2b, Usp16, Cwc25, Tmem39a, Pfdn1, Armh1, Irag2, Endod1, Gpd1l, Ndrg4, Sel1l3, Polr2a,
Jph3, Cfap77, Rps21-ps1, Tpo, Rnf123, Ubfd1, Prrc2a, Gtf2h5, Cep170, Krt86, Cbln1, Dpp6, Spock2, Rasa3, Myl6, Pex1, Tcf7, Styx, Stat4, Phactr3, Zdhhc2, Nudt16l1, Ripor2, Plpp3, Zfp711,
Ccdc117, Zc3h7b, Ubc, Zfand3, Styk1, Plod1, Clnk, Togaram2, Agap3, Epha6, Ccdc34, Rhoa, Ppih, Epc2, Phka1, Tapbpl, Slc11a1, Lef1, Dcaf15, Xpot, Sorl1, Zfp28, C2cd5, Ube2q2, Ndufa8,
Gdi2, Gbe1, Slc35d4, Fbxo41, Aprt, Idh3g, Stau1, Nrp2, Qki, Gys2, Unc80, Nrp1, Pole2, Aass, Fkbp5, Rcl1, Rab3gap2, Atp5mc3, Raf1, Muc1, Carmil1, C20h6orf89, Ptcd3, Med12l, Rel,
Foxm1, Zyg11a, Ccbe1, S100a16, Cycs, Nlrp9, Fbxl8, Nmur1, Mirlet7bhg, Arhgef6, Zbed5-ps1, Cfap221, Nrcam, Eapp, Septin6, Atg2b, Wipf2, Dusp5, Acadvl, Slc25a42, Mrpl38, Hsf4, Cetn3, Fanci, Chic2,
Clcn6, Arfgef3, Tifa, Pcf11, Bmal2, Cbln4, Nop10, Tp53inp2, Tmem230, Serbp1, Slc37a2, Wdr48, Msrb2, Scgb3a1, Ica1l, Kntc1, Rhbg, Auh, Tspan3, Keap1, Rpl29, Vps37d, Mgarp, Gss, Msi2,
Tulp4, E2f3, Tmem243, Ppip5k2, Dhps, Ranbp10, Il2rg, Hsd17b8, Pibf1, Srbd1, Top3b, Yeats4, Btbd1, Cradd, Mavs, Ccng2, Wdr19, Gbp6, Havcr2, Rnase9, Kpna5, Psmd2, Map3k13, Rarres1, Plxnc1,
Mapkbp1, Erich1, Sdccag8, Map4k4, Fgd4, Nucks1, R3hdm2, Tob2, Tmem132a, Amdhd1, Nucleolin, Psip1, Kcnq3, Spata17, Appl2, Ptpra, Icam5, Sema6d, Rpl34, Man1b1, Zfp646, Ecm1, Vwce, Tspan15, Slc6a6,
Nfatc2, Smchd1, Plxna3, Itgb5, Paqr7, Mcm3, Eif3l, Map3k11, Adgrf3, N4bp2l1, Arr3, Hlx, Ranbp3, Nudt7, Cd200r1, Rbm5, Socs6, Akt3, Mrc2, Cacnb2, Ska2, Rasgrf1, Miip, Spry1, Ppp1r11,
Dennd11, Inf2, Cep85l, Faslg, Mrnip, Sod1, Tomm6, Agap1, Mrpl45, Rnmt, Slc13a2, Tcirg1, Myo1e, Tcea2, Igdcc4, Gmds, Ctps2, Cc2d1a, Tdp2, Otud5, Lad1, Elovl2, Bsn, Nup85, Snip1,
Rps25, Folr2, Cept1, Khnyn, Mon1a, Eef1a2, Arhgef18, Ywhah, Gpsm3, Zc3hav1l, Prkag2, Ada, Ubtd2, Nkiras2, Fhip2a, Cse1l, Alkbh8, Plod3, Alkal2, Cep43, Fgf1, Prdm15, Nbeal1, Cys1, Prps1,
Uba2, Spsb2, Fap, Hoxa1, Gli1, C1qtnf7, Sh3tc1, Ubr2, Epha8, Cherp, Pdcd4, Cisd3, Lrig1, Hhip, Rell1, Fshr, Sh3rf2, Ak9, Thoc2, Trpm4, Rai14, C8g, Anapc2, Gfod2, Immt,
Serhl2, Klhl7, Tmx3, Kcnd2, Cenpi, Ckap4, Slc13a4, Cd160, Smim13, Iars1, Ahcyl2, Rgs22, Plxnb1, Ermap, Sf3a2, Atg7, Zfp414, Rab17, Mtmr9, Rnf207, Ube3d, Tdp1, P4ha2, Tjp1, Dlg4,
Fscn3, Slc15a4, Eif4g3, Sec63, Map1lc3a, Slc35d1, Tnpo2, Abcc2, Arpc1b, RGD1559747, Trappc10, Ccdc51, Fam3a, Mmp10, Synrg, Aimp1, Triobp, Nrk, Preb, Npl, Cspg4, Pm20d2, Nupr2, Kcnj3, Rtf2,
Srek1ip1, Cox7b, Eif2ak4, Gcc2, Atp13a4, Mkrn2, Snapc3, Ankrd17, Zfp26, Tamalin, Klc4, Slc1a5, Crybg2, Chsy3, Maml2, Fam177a1, Fgfrl1, Baz2b, Stt3b, Cbx3, Cd72, Irf1, Gmeb2, Il13ra1, Vps37c,
F3, Cryl1, Eno2, Cnih4, Ankrd10, Mrpl4, Cul4a, Rars1, Relch, Mipol1, Cfap95, Pdia5, Asic1, Ccn3, Ncapd2, Tes, Tmem14a, Ssbp2, Acox3, Ap3m2, Polr3k, Cmpk2, Usp46, Ttc9, Dennd5a,
Pim2, Cyfip1, Tecr, Sh3bgrl, Snrpa1, Stk11ip, Poc5, Fam20c, Slc49a3, Muc2, Thsd4, Tle3, Ntm, Uba52, Fbxo32, Brk1, Eif3b, Brms1, Dcbld2, Scn8a, Bag5, Tgfbi, Ccdc159, Hmg20a, Adamts7,
Spryd7, Wsb1, Map3k21, Zscan12, Clk4, Pex11a, Vipas39, Nt5dc2, Fcrla, Romo1, Kdm1a, Tnfrsf25, Abce1, Dkkl1, Kif17, Edem1, Fxr1, Tspan17, Oscar, Stk39, Kif14, Cyp4x1, Pif1, Zfp827, Zfp143,
Ttll4, Timm17b, Ftl1, Niban1, Tfdp2, Zfp263, Zfp280c, Gusb, Ggact, Plcb4, Gas2l3, Me1, Ppm1k, Ccnt1, Ptprk, Carmil3, Zdhhc1, Mpp1, Ptpre, Adgrb3, Uhrf1, Rreb1, Cacna1d, Spock3, Fancd2,
Snupn, Zfp46, Phax, Dtnbp1, Brd7, Tmem168, Ralgds, Rps19, Hexb, Cops3, Ep300, Kalrn, Ttyh1, Miga2, Tmem175, Cyp51, Inpp5k, Tmsb4x, Urgcp, Crabp2, Slc1a7, Apbb1ip, Ttc13, Acox2, Lrriq3,
Tab3, Siglece, Mapk8ip2, Nlrp4, Herc4, Rpl9, Rbm42, Nras, Fktn, Pnpla6, Nme6, Pm20d1, Slc6a13, Pttg1, Mfap4, Mad2l2, Cox4i1, Tmprss11d, Trappc12, Elp1, Fam161a, Ccdc154, Upf1, Ubn2, Pear1,
Timm44, Chmp6, Cela2a, Krt27, Ankrd54, D2hgdh, Ermp1, Ints8, Zfp597, Dyrk3, Egfl7, Cxcl12, Jakmip3, Vipr2, Bcl10, Sbf2, Mmp11, Nrtn, Vcan, Rchy1, Cfap263, Lman1l, Efcc1, Gja5, Epb41l4a,
E2f6, Pclo, Flywch1, Nutf2, Uxt, Scrn3, Smtnl2, Tmem106b, Psmb1, Srfbp1, Srgap1, Syde1, Fbxw4, Psmg1, Crppa, Zfp551, Cap2, Ypel1, Smad3, Mto1, Atp5mj, Akap1, Il4, Pafah1b2, Trmt2b,
Map7d2, Mrm3, Ccdc3, Synpo2, Arhgap21, Npy1r, Zfp316, Adcy9, Tpbg, Klhdc2, Arrdc5, Zfp64, Patz1, Bst1, Gm2a, Nup42, Sin3a, Fam50a, Tmem132b, Vav2, Dcp2, Arhgap45, Ms4a6a, Recql5, Fam151b,
Cdk5rap1, Calm1, Glod4, Atraid, Hnrnpa2b1, Psmg4, Anxa3, Brms1l, Enho, Fdx1, Ephx4, Bbox1, Rfx5, Mdm2, Bpifb1, Stard5, Gorasp2, Ppox, Nit2, Fxn, Bod1l1, Midn, Slain2, Prkcb, Il5ra,
Slc43a1, Ift27, Mrgprf, Sparcl1, Garin5a, Lsr, Pik3r4, Ocrl, Phactr4, Stradb, Dhx29, Ctnnb1, Dcst2, Sycp3l1, Naa35, Lgr4, Nfic, Git2, Lrrc27, Gnb5, Tpst2, Psmd1, Scap, Tex9, Arhgdia,
Rcbtb1, Cntln, Gnptab, Slc25a33, Mapre1, Ino80, Gnrh1, Npr3, Zng1a, Vwa3a, Sdk2, Ptpa, Aplf, Nucb2, Nxnl2, Zfp236, Dennd1b, Avp, Zzz3, Ldha, Pithd1, Large2, Shroom1, Syvn1, Mtfr1,
Chuk, Wwc2, Atg16l2, Mybl1, Ppcdc, Rps11, Snu13, Atxn3, Nemp1, Umps, Kdm5c, Ppfibp1, Wnt4, Zbtb44, Sun3, Fdft1, Polr2b, Noxa1, Tbx19, Abl1, Obp2b, Marco, Zbtb16, Pou6f1, Sfxn2,
Cyp11a1, Ferry3, Cgrrf1, Tcf20, Dok4, Crtap, Faf1, Sytl3, Snx9, Hivep1, Sap30l, Grtp1, Zfp518a, Rsbn1, Cpa2, Atad5, Mapk4, Rsrc2, Simc1, Id2, Chst10, Fam181a, Flcn, Pon1, Thoc6,
Trmo, Mov10l1, Cdc23, Tjp3, Wdr97, Disp3, Alx4, Itk, Vps39, Unc93b1, Arid2, Vsig8, Stub1, Rps6ka1, Atp5po, Hinfp, Cldn15, Kif15, Rasgrp3, Erich3, Tspan11, Chd4, Wdr91, Gnai1, Ehbp1,
Fam186a, Idnk, Znf624l, Pgap2, Prmt1, Gatc, Ttc8, Slc9c2, Fhad1, Prkdc, Ipo13, C4h2orf42, Cc2d2a, Hip1r, Dnah3, Kcns3, Ctsf, Rpl28, Slc66a3, Ptch1, Fhdc1, Krt5, Galt, Itga1, Slc39a8,
Pptc7, Clpx, Rab5b, Yipf5, Fam149b1, Lrrc46, Dnaja2, Tmem98, Fam222b, Plk3, Zan, Elmo2, Tceanc2, Trim41, Ptpn14, Chst12, Padi1, Agxt2, Ctcf, Nt5c, Gnb1l, Elovl5, Tgm7, Etv4, Kcnn1,
Itm2c, Stx12, Kif4a, Cfap299, Adam32, Pik3cb, Nup214, C11h21orf91, Fbf1, Thap6, Rhcg, Bmp1, Inhbb, Tvp23a, Sarnp, Rdm1, Psma8, Irak4, Zfand2b, Diablo, C1h19orf18, Xpo7, Pafah2, Amotl2, Usb1,
Lrrc56, Abraxas1, Uap1, Blzf1, Plat, Htatip2, Mrpl24, Slc11a2, Rph3al, Morn3, Bag4, Aatk, Emc9, Poll, Plscr1, Farp1, Slc22a16, Nol7, Fstl3, Mapkapk2, Abi2, Sds, Rbm15, Hnrnpa3, Amdhd2,
Csmd1, Nsrp1, Tmem100, Acta2, Fech, Myo7a, Hspa14, Slc25a23, Cxhxorf38, Nrsn2, Tmem167b, Id3, Lrch4, Adar, Rasef, Polr3f, Aqp11, Elavl1, Sbk2, Mccc1, Naaladl2, Aph1a, Dynlrb1, Rasal2, Mroh1,
Drosha, Dpy19l4, Fgfr3, Daxx, Ap2s1, Palm3, Kif13b, Abr, Vstm2l, Clk3, Coq6, Nrep, Gsr, Nckipsd, Rpa2, Zfp180, Cacna1g, Rab6a, Colgalt1, Vps35, Snn, Acap1, Foxred1, Tmtc3, Bnip3l,
Trir, Impg2, Slc35e1, Samd9, Cd47, Atp2b1, Rbm7, Aspdh, Nfe2l1, Sirt1, Acat2, Pla2g3, Uckl1, Ppp1r16b, Rufy4, Pdlim4, Odr4, Fbxo39, Ebf1, Arnt2, Slitrk2, Traf1, Sptssa, Uggt1, Sfxn4,
Tmem208, Dnd1, Nlrx1, A3galt2, Gabpb1, Gcgr, Sptbn1, Atp5me, Cul5, Pxt1, Fcf1, Wdr3, Tmt1a, Tmem164, Nos1ap, Rwdd1, Map2k6, Pcna, Ttc28, Camk2a, Ndufb8, Gbp4, Prkcg, Rpap3, Bbc3,
Spred1, Rnf10, Nup210l, Mrps23, Wdfy3, Ca14, Tmem59, Slc27a1, Gps1, Mast4, Dad1, Slc41a1, Cfap107, Cacna1a, Zdhhc3, Ube2g1, Cip2a, Use1, Entr1, Gli4, Atp6v1b2, Sec61a2, Cdc42bpb, Prkaa2, Pip5k1a,
Zfp213, Rab10, Phf3, Olfm4, Dop1b, Tle1, Dclre1c, Mipep, Rrm2, Ipmk, Cpd, Slc17a7, Fzd4, Snap23, Ivd, Zkscan4, Xpnpep3, Tmem184b, Muc4, Ccdc28a, Znhit1, Hsd17b6, Serpinf1, Lrrc74a, Crispld1,
Pbx1, Eef2k, Jcad, Pid1, Gga3, Cdc42bpa, Rnf112, Ldb1, Fubp1, Nphp1, Adissp, Cbfa2t3, Med28, Scube3, Rnf19a, Rubcnl, Mlh3, Slc2a6, Emid1, Actb, Slc35f2, Foxf1, Slc27a5, Adck1, Slc3a2,
Grp, Meis3, Klhdc8a, Ncstn, Oscp1, Gdpd5, Psca, Nme3, Zdhhc8, Zup1, Coq8a, Nhs, Eaf1, Rpusd4, Psme3, Socs5, Unc13b, Srf, Brf2, Plekha5, Slco2b1, Rapgef1, Dsel, Zfp692, Lpxn,
Rbm47, Sv2a, Itln1, Phospho1, Phaf1, Efemp1, Ppp2r2a, Plxdc2, Trim33, Slc30a1, Birc7, Maml1, Tbc1d25, Susd4, Sharpin, Trim21, Rem1, Bcl2l14, Kif2c, Pcbp3, Dcbld1, Thy1, Slc25a3, Col9a3, Eif2b3,
Tmem14c, Nfyb, Plekhg2, Cad, St8sia4, Mcm8, Anks1b, Melk, Cimap3, Zhx2, Zfp13, Haao, Elmo3, Fos, Cntn3, Wwc1, Kctd3, Pes1, Wdr26, Klk8, Ptprd, Necab2, Dido1, Misp3, Tubgcp3,
Shoc2, Cd300lg, Fhod1, Glrx3, Slc10a6, Plcb3, Dnase1l1, Pbrm1, Rab25, Rnpc3, Kpna1, Phf5a, Dmac2, Pygm, Pard3b, Slc7a3, Thsd7b, Mrpl40, Tnfaip8l1, Hmgcs2, Cnn1, Shroom2, Nedd1, Kcnip2, Vcf1,
Tex29, Atp6v0c, Zwilch, Cfap251, Abhd6, Mgat5, Rbm26, Atosb, Selenom, Mpdu1, Ppia, Zbtb5, Lcor, Lmbr1, Slc40a1, Got2, Rexo5, Plxnb2, Tef, Rpl12, Aldh4a1, Ifnlr1, Zc3h12b, Slc25a35, Pcolce,
Fnbp1l, Prkaca, Cyb5b, Eef1a1, Krt10, Fastkd2, Tlcd4, Pbdc1, Stau2, Uso1, Gin1, Acaca, Commd2, Moxd1, Adipor2, Atp2a3, Bahcc1, Prr11, Rimoc1, Cuedc2, Taf1c, Zfp133, Ndufs3, Tomm40l, Ttc32,
Ptpro, Tssk4, Msmo1, Hnrnpu, Mtch1, Marchf7, Slc35a5, Nuggc, Il10, Tafazzin, Zbtb41, Ist1, Msl1, Atp11a, Nucb1, Selenof, Sec14l2, Cyfip2, Hid1, Slc39a14, Gabre, Zfp12, Usp28, Ppp1r12c, Atp6v0e1,
Wnt7b, Map4k1, Neu1, Sec11a, Dhfr, Anln, Gdap1l1, Baat, C1qtnf12, Lcn10, Fam120a, Macroh2a1, Rwdd4, Mrm1, Espnl, Plekha1, Tnni2, Rex1bd, Upf2, Capzb, Dlx3, Golph3, Psmd5, Wdr1, Elapor1,
Slc27a3, Uqcr10, Taok2, Adgra1, Rab23, Pcm1, Trpm8, Grhl3, Ilf3, Proser3, Slc9a2, Chi3l1, Ercc3, Impa2, Clic5, Mical2, Mlf1, Maf1, Orc1, Cenpe, Gigyf2, Tpd52l2, Pbk, Uvssa, Dhrs11,
Tmco6, Il1rap, Ptgfrn, Taf12, Cyp4b1, C19h16orf46, Zfpm1, Npnt, Mrgbp, Slc25a14, Rhoh, Vwa3b, Arhgap9, Aldh1a2, Myom1, Eloc, Pde9a, Pccb, Dmgdh, Cyp2e1, Pcp4l1, Ndufa1, Kifbp, Itgb3bp, Tmem220,
Tro, Rin1, Vangl1, Gna12, Guca1b, Gas6, Zfp706, Col26a1, Czib, Gstm1, Kat6b, Rgs19, Ubxn1, Tasor, Dtna, Zdhhc12, Flot2, Tspan4, Pwwp3a, Spats1, Cwc27, Lsm5, Gpkow, Klf15, Coxfa4,
Cdkl1, Cxhxorf58, Magohb, Gnpnat1, Prodh1, Ncaph2, Tspyl2, Helb, Map7, Lst1, Tyk2, Usp53, Bod1, Crisp3, Gstp1, Hsph1, Jdp2, Pkhd1l1, Ppm1m, Ak7, Marcks, Mgmt, Gpha2, Map4k5, Nosip,
Kiaa1191, Plce1, L3mbtl3, Tiam2, Ccdc57, Selenow, Nsun3, Ddx6, Gpx4, Tnni1, Timm22, Ccdc66, Ndufb11, Fosl1, Btc, Zkscan3, Tnfrsf11b, Hdac8, Oit3, Tarbp2, Alg8, Osbpl5, Wdhd1, Marf1, Sco1,
Itgb2, Nfkb1, Safb2, Mettl14, Gem, U2af2, Lgals3, Itga4, Arb2a, Nrbp2, Pvt1, Olfml3, Srp72, Tnik, Adam10, Larp1, Tsc22d1, Dnajc24, Kpna2, Ippk, Pax7, Taf8, Ankrd23, Txndc16, Spred3,
Opn3, Col25a1, Map3k12, Prom2, Srm, Utp11, Tbp, Ddx49, Ctsl, Ebag9, Kcns1, Prap1, Ppef1, Unc5a, Fcgr2a, Paqr3, Ppa2, Dram1, Dnaaf5, Mkx, Sf3b2, Gpd1, Cpsf3, Krt78, Tut1,
Celf1, Lamtor5, Mtrf1, Zfp951, Gtf3a, Zfp867, Ppt1, Vrk3, Mcm10, Dennd1a, Nckap5, Srp14, Mastl, Cdk16, Grid2ip, Ca13, Zfp384, Ngef, Limd2, Ints15, Naxe, Dact2, Dennd2a, Rps2, Mvp,
Hook2, Zbtb40, Pik3ca, Ppp2r1a, Smad2, Vps72, Fbxo11, Gga2, Ces2h, Slc1a2, Slc44a4, Hacd1, Polb, Spats2l, Heatr3, Rnf180, Tspan31, Alad, Mthfd2, Rbm11, Ppp5c, Dmrt2, Usp48, C12h12orf76, Slc2a12,
Plbd2, Ctdnep1, Tgs1, Lrg1, Rpl30, Eva1a, Pus7l, Trim11, Uts2, Rpusd2, Olr1, Ctnnd2, Alg9, Mill1, Patl2, Dcaf16, Lilra5, Clec7a, Sp3, Sdhc, Clec2d, Cbx6, Wdr25, Fndc3a, Sema7a,
Sorcs1, Hmgcr, Ccs, Ybx2, Nin, Dusp4, Klk1, Snap25, Sars2, Macc1, Neurl1b, Stx1b, Ube2l3, Slc12a7, Fbxl7, Nipbl, Ulbp1, Zbtb8a, Ckap5, Col27a1, St3gal1, Acat1, Pfdn4, Cnksr1, Psma4,
Tesk2, Dnajc8, Sgk1, Strada, Otof, Lyz2, Prkab2, Eps15l1, Gpr3, Best3, C2cd2, Lcorl, Klhl25, Pilra, Gata2, Tmem120a, Sez6l, Alg11, Cerkl, Prkca, Fam53c, Adgb, Cog7, Cbfa2t2, Atp10a,
Sema4d, Pknox2, Ginm1, Mef2c, Pcgf6, Npffr1, Anapc13, Daam1, Trappc2l, Akap10, Incenp, Ambra1, Ccsap, Abhd17b, Atp6ap1, Vopp1, Cracdl, Racgap1, Degs1, Dock1, Stx18, Avil, Trmt1l, Pnma8a, Plekhj1,
Parp9, Gltpd2, Pls3, Naga, Plcg2, Themis, Acy3, Sft2d2, Spon2, Spryd3, Irak1, Cox15, Anapc10, Cdc45, Tmem51, Fermt1, Tmem131, Ccdc24, Pcgf5, Rpgr, Sh3rf1, Ano9, Zfp512b, Kctd9, Aptx,
Map9, Snrpa, Trip13, Tarbp1, Mob1a, Slc35a1, Atg12, Zfp560, Arl5c, Trnau1ap, Ubr5, Zbtb4, Lrrk2, Acap3, Rnf122, Atxn10, Ripor1, Bahd1, Zfp18, Clic4, Anxa2, H2az1, Ddias, Nol12, Sass6,
Psmb2, Lrp12, Rps19bp1, Psmd12, Myof, Syt7, Cacna1h, Ackr5, Zbtb10, Clpp, Ntrk1, Trappc6a, Ubl5, Slc30a6, Mrpl19, Abca1, Phactr2, Dnajc19, Mtres1, Cand2, Kcnab1, Sts, Slc16a4, Bpi, Ttll9,
Pikfyve, Dimt1, Nbn, Alkbh1, Abca7, Abca2, Kras, Decr2, Adamts18, Mgat3, Exoc4, Gpr37, Llgl2, Rpf1, Smim26, Syap1, Sidt1, Six1, Syt12, Igfbpl1, Zfp606, Plscr4, Atxn2l, Gata5, Nt5dc3,
Lin28a, Fmnl1, Zfp398, Usp22, Kif2a, Gapt, Nkd1, Klrg1, Ints9, Fnip2, Pcgf3, Grin2d, Ctrl, Ppp2r5b, Rnf7, Rcn1, Acin1, Cdca2, Rnpepl1, St13, Hnmt, Psma3, Haus6, Heg1, Pdpk1,
Npc2, Vps28, Jrk, Hagh, Tial1, Smap2, Vwa5a, Nde1, Fcgr3a, Ago1, Paox, Ndc1, Bnip1, Zbtb39, Rftn1, Myom2, Xylt2, Gatm, Klhl3, Fggy, Hunk, Celf4, Ndufs7, Chrna1, Arl5a,
Ccdc149, Rad51c, Rp9, Trit1, Brwd1, Phf8, Mtf1, Sycp3, Bltp3a, B4galt1, Cops6, Tst, RT1-CE16, Paqr6, Zfp672, Dedd2, Wfdc11, Ltf, Arid3a, Eif3j, Irf9, Zfp260, Tmem19, Hoxb9, Rpl36,
Edc4, Npr2, Fam107a, Cct6b, Aaas, Ebpl, Larp6, Kif6, Trim69, Dctn3, Wrap73, Rmdn3, Trappc1, Psmb8, Lpcat4, Wsb2, Sypl1, Adpgk, Bcr, Plekhb1, Pdcd6ip, Ascc3, Skp2, Rab11fip3, Gatad2b,
Pirb, Tekt1, Gys1, Stk17b, Akr1c8, Smim11, Sanbr, Garem2, Nr2f6, Cdhr3, Nudc, Ipp, Pip5k1b, Ccnf, Gripap1, Arrdc4, Pnpo, Katnip, Umodl1, Tut7, Tdrkh, Tmem63c, Spib, Spmip1, Snrk,
Metap2, Prkab1, Ptk6, Itfg1, Bbs10, Tspan5, Sympk, Lif, Lhpp, Srrt, Ogt, Krt9, Fam174a, Tmem150a, Coq4, Pak1, Rps8, Eef1b2, Trim46, Spata13, Rpl18a, Tspan2, Zmynd15, Igbp1, Dhx15,
Ssr3, Armcx4, Polr2j, Ssc5d, Samd8, Igfn1, Ptprm, Zfp386, Tmem68, Arhgef2, Trmt6, Myo18a, Ccdc136, Galnt2, Tpt1, Msra, Xkr5, Secisbp2, Slk, F13a1, Slc22a18, Stox1, Pde4b, Scrn1, Aff1,
Apcdd1, Prkaa1, Spatc1l, Unc5cl, Atl2, Stip1, Atf1, Enpp4, Dzip1, Mfsd2a, Zfp148, Tmem89, Taok1, C1h11orf58, Meak7, Gpr143, Rif1, Coa6, Slc35f1, Pilral1, Klhl21, Pafah1b1, Ankrd33b, Il17rb, Ubqln1,
Gja3, Unc119, Per1, Tshz2, Nipal1, Arap2, Mertk, Col11a1, Hck, Coasy, Sdad1, Rtl6, Ube2j1, Cd151, Siral2, Enox1, Acd, Zfp729, Lcn2, Ppp2r5a, Sox13, Stam, Fbxw2, Ncapd3, Yipf2,
Sbspon, Rnf183, Xaf1, Afg1l, Tcp1, Cib2, Blvrb, Slc20a1, Ccr1, Pou5f1, Chmp1a, Ugt2b1, Matk, Frs2, Rnd3, Zfp341, Slc52a2, Otulinl, Sptlc2, Ube2d1, Negr1, Traf5, Sipa1l1, Cntrob, Atp8b2,
Rab19, Zfp628, Ccdc167, Slc6a9, Dnaaf11, Csnk2a2, Myo1h, Gtpbp2, Nfib, Rnh1, Zswim8, Dclk2, Tp53i11, Irag1, Eml1, Serpinb1a, Srp54a, Kdelr2, Cyria, Nckap1, Cnnm4, Nsmaf, Sec24c, Hsf2, Klf11,
Grb7, Trpv3, Dennd2b, Bloc1s2, Rabac1, Lpp, Ccnl2, Sae1, Hmgn1, Focad, Cab39, Cstf1, Pgam5, Pcnx4, Ppp1r15a, L2hgdh, Dyrk2, Fzd3, Ergic3, Ctsz, Mink1, Mtrex, Cks1b, Grhpr, Vps53,
Aldh1l2, Foxa3, Pcnx3, Snx24, Ap2m1, Cln3, Wnt9a, Rapgef4, Gpbp1l1, Pcif1, Fra10ac1, Snx25, Dut, Dtl, Sike1, Thsd1, Ifnar1, Wdr62, Grk3, Spns3, Gapdh, Unc79, Top1, Nap1l4, Msn,
Sema6c, Kdf1, Vezf1, Tradd, Agbl2, Sugp2, Tmem127, Clgn, Ttc21b, Entrep3, Kifap3, Csf1, Cdipt, Tnrc6a, Pip4k2c, Gar1, Polrmt, Vps37b, Rbbp8, H3f3b, Pacs2, Sel1l, Anpep, Eed, Dnajc6,
Slc37a3, Gucy1a1, Ednra, Sash3, Dync1i1, Ctsh, Vps52, Slc35e4, Dhx30, Ajap1, RT1-Ba, Rhou, Csnk1g2, Ccdc152, Tacc3, Zc3h6, Nup43, Idh2, Rtcb, Cep15, Psmd6, Cblb, Napsa, Rhobtb1, RT1-DMa,
Rab33a, Brd3, Ppp1r7, Eya2, Agl, Sirt7, Tmed10, Tbc1d22b, Ccdc88c, Fsip2, Smpx, Eola1, Exoc6b, Glra2, B4galt2, Glrx2, H6pd, Rbm6, Cdh24, Med17, Fxyd3, Fxyd5, Adamtsl4, Zc3h15, Pprc1,
Lsm14a, Rab4a, Itih3, Fam180a, Ipo4, Hbq1b, Ccm2, Srp9, Zfp446, Ybx3, Ptrhd1, Nek9, Nek10, Stxbp5l, Dcaf8, Vav1, Tprn, Dixdc1, Taco1, Casp4, Nox4, Nelfcd, Cdh5, Igsf23, Etv1,
Slc12a1, Csta, Dram2, Prrx2, Rab5c, Pex13, Capsl, Clec19a, Qdpr, Thoc1, Tmed9, Erlin1, Fut2, Llgl1, Armcx2, Tmem201, Vamp2, Mak16, Vtcn1, Nfam1, Zcchc14, Tmem171, Dnaaf10, Dgkd, Slc35b1,
Ppp2r5c, Odad2, Ncaph, Gmfb, Furin, Peak1, Asic2, Ralgps1, Ndufs1, Rps6kl1, Agfg2, Lipk, Tube1, Mbd3, Galk2, Nsd1, Bcs1l, Ikzf1, Dhx32, Tmem219, Mamdc2, Cep162, Pip4p2, Mtbp, Cd99l2,
Tmem37, Mrtfb, Grm3, Zfp496, C1qtnf1, Necab1, 4930474N05Rikl, Rnf149, Spata6, C1h11orf24, Pltp, Wt1, Mrfap1, Hmg20b, Cachd1, Qrich2, Tlr5, Tmem221, Cers6, Ints3, Dynlt2b, Usp14, Dennd6b, Rnf212, Vps26c,
Cobl, Acbd4, Zfp444, Slc25a34, Nt5dc1, Tulp3, Vil1, Sgsm3, Kcnab3, G3bp2, Zbtb46, Scarf2, Sorbs3, Mgp, Tpgs2, Ftcd, Ndufaf4, Satb1, Xylb, Igsf9, Pxylp1, Ptov1, Krtcap3, Ndufaf8, Mettl27,
Josd2, Sap130, Epha5, Ormdl1, Cdca7l, Supt5h, Rab13, Tbc1d19, Dusp22, Cdk2, Kifc1, Sema4c, Cutc, Fam228b, Mcmbp, Calml4, Slc60a1, Card6, Mapkapk3, Ifrd2, Hapstr1, Ap3d1, Prkar1b, Brme1, Knl1,
Arhgap32, R3hdml, Sms, Bicd1, Setbp1, Ube2i, Gnb2, Adm2, Mrps33, Tmem259, Setx, Dach2, Sh3pxd2b, Lage3, Osbp2, Caps, Tbl3, Cimip2a, Plxna4, Rxfp2, Dnah5, Bag6, Sfxn3, Eftud2, Taf1b,
Ncs1, Arid4b, Tp73, Aurka, Tmem119, Tfe3, Ankrd53, Rps6ka4, Itpkc, Zswim4, Ankrd22, Usp1, Shroom4, Wdr7, Inpp5a, Slc51a, Cebpg, Bicra, Steap2, Dnajc28, Cd5, Gpr132, Slc25a26, Rfx3, Armh4,
Actr1b, C11h3orf52, Stambpl1, Rps24, Hfe, Slc37a1, Sirt6, Cnot8, Fam180b, Gstcd, Mrpl37, Pck1, Bckdhb, Ddhd2, Urb1, C2cd4a, Cacfd1, Srcin1, Tmem191c, Rab34, Lgr6, Mrpl14, Bccip, Ints4, Samd4b,
Rps23, Pter, Snrpd3, Tbc1d20, Tfeb, Nol11, Vps11, Bin2, Sec62, Wfdc3, Mtarc1, Hsd3b2, LOC130046242, Rbm17, Cd2bp2, Mep1b, Plcg1, Neo1, Pigl, Dennd2d, Tdrd7, Jmy, Pole4, Acss1, Rnaset2,
Fbxw7, Derl1, Tmem138, Trem1, Ttc7a, Snx17, Dennd5b, Atf7ip, Rpl5, Hoatz, Mapk15, Slc38a12, Atp1b1, Mal, Prrg4, Robo1, Agfg1, Grn, Glyctk, Fn3krp, Aff3, C7h12orf54, Dnah8, Fkrp, Ifi27,
Dpm2, Atp5f1c, Mta2, Hemk1, Aasdhppt, Rpe, Klf10, Phykpl, Limd1, Stard13, Slc5a12, Copa, Atic, Katnal1, Nploc4, Ddx27, Lmntd2, Kansl3, Celf5, Chrnb1, Dpcd, C15h8orf58, Gimap8, Ano1, RT1-DOb,
Gpc3, Tmem91, Mag, Stxbp4, A4galt, Parn, Arhgap24, Prex2, Adam12, Atp5f1d, Arl4a, Wdr45
